Organism: Schizosaccharomyces pombe
Source: PomBase single-locus phenotype annotations

Genes whose perturbation gives this phenotype (20):
- apm1 (AP-1 complex subunit mu): apm1delta (deletion, cell growth assay) PMID:15047861
- cfr1 (CHS5-like protein Cfr1): cfr1delta (deletion, microscopy) PMID:27974503
- cnx1 (calnexin Cnx1): cnx1-mini (partial_amino_acid_deletion, Not assayed or wild type, microscopy) PMID:25803873
- end4 (clathrin adaptor End4): end4delta-talin (partial_amino_acid_deletion, Not assayed or wild type, microscopy) PMID:15827087
- eng2 (endo-1,3(4)-beta-glucanase): eng2-E537A (amino_acid_mutation, Not assayed or wild type, microscopy) PMID:25040903
- erg2 (C-8 sterol isomerase Erg2): erg2delta (deletion, microscopy) PMID:18310029
- erg4 (C-24(28) sterol reductase Erg4): erg4delta (deletion, microscopy) PMID:18310029
- erg5 (C-22 sterol desaturase Erg5): erg5delta (deletion, microscopy) PMID:18310029
- erg6 (sterol 24-C-methyltransferase Erg6): erg6delta (deletion, microscopy) PMID:18310029
- for3 (formin For3): for3delta (deletion, microscopy) PMID:16141239
- fsv1 (SNARE Stx8): fsv1delta (deletion, microscopy) PMID:14575697
- hob1 (BAR adaptor protein Hob1): hob1delta (deletion, microscopy) PMID:12569356
- klp3 (kinesin-like protein Klp3): klp3delta (deletion, microscopy) PMID:10641037
- knk1 (AAA family ATPase): knk1delta (deletion, microscopy) PMID:25422470
- lvs1 (beige protein 1): lvs1delta (deletion, microscopy) PMID:28944093
- mug33 (protein mug33): mug33delta (deletion, Other) PMID:21652630
- myo51 (myosin type V): myo51delta (deletion, microscopy) PMID:11509236
- myo52 (myosin type V): myo52delta (deletion, microscopy) PMID:11509236
- ppk32 (serine/threonine protein kinase Ppk32): ppk32delta (deletion, microscopy) PMID:27191590
- ypt4 (GTPase Ypt4): ypt4delta (deletion, microscopy) PMID:28944093

Phenotype: normal endocytosis
A cellular process phenotype observed in the vegetative growth phase of the life cycle in which endocytosis is normal (i.e. indistinguishable from wild type).
Identifier: FYPO:0000426
Synonyms: normal endocytosis during vegetative growth
Parent terms: is a normal transport
